Disease: Diets-Jongmans Syndrome
Species: Rattus norvegicus
Database: Rat Genome Database disease ontology annotations
Description: An autosomal dominant disorder characterized by mild to moderately impaired intellectual development with a recognizable facial gestalt. Caused by heterozygous mutation in the KDM3B gene on chromosome 5q31. (OMIM)
Identifier: DOID:9005801
Synonyms: DIJOS; IDDFD; INTELLECTUAL DEVELOPMENTAL DISORDER WITH DISTINCTIVE FACIAL DYSMORPHISM; KDM3B-RELATED CONDITION
Parent terms: is a intellectual disability; is a syndrome; is a Facies
Evidence codes: ISO sequence orthology

Genes annotated directly (1):
- Kdm3b (lysine demethylase 3B): ISO from OMIM; ISO from ClinVar PMID:25741868
